Organism: Caenorhabditis elegans
Source: Gene Ontology annotations
Aspect: biological process
Evidence codes: IBA biological aspect of ancestor; IMP mutant phenotype

Genes annotated directly (4):
- F26F2.7 (Protein TAPT1 homolog): involved in, IBA
- grdn-1 (Girdin homolog): involved in, IMP PMID:27623382; IMP PMID:33460640
- lin-44 (Abnormal cell lineage protein 44): involved in, IMP PMID:33460640
- unc-116 (Kinesin heavy chain): involved in, IMP PMID:33460640

Further genes annotated to more specific terms (2):
dyf-5 osm-3

GO term: positive regulation of cilium assembly
Any process that activates or increases the frequency, rate or extent of the formation of a cilium.
Identifier: GO:0045724
Synonyms: up regulation of cilium assembly; up-regulation of cilium assembly; upregulation of cilium assembly
Parent terms: is a positive regulation of plasma membrane bounded cell projection assembly; is a regulation of cilium assembly; is a positive regulation of organelle assembly
Regulates: positively regulates cilium assembly
Child terms with annotated genes: positive regulation of non-motile cilium assembly (2)
